# tetraamelia syndrome 2

Organism: Rattus norvegicus
Source: Alliance of Genome Resources disease annotations
Evidence codes: IEA electronic annotation

A tetraamelia syndrome characterized by rudimentary or absent appendages, bilateral agenesis of the lungs, pulmonary vascular abnormalities, and dysmorphic features that has material basis in homozygous or compound heterozygous mutation in RSPO2 on chromosome 8q23.1.

Associated genes (1):
- Rspo2 (R-spondin 2): implicated via orthology, IEA based on RSPO2 (Hsa)

Identifier: DOID:0112193
Synonyms: absence of upper and lower limbs with pulmonary hypoplasia; syndrome of tetraamelia with pulmonary hypoplasia; TETAMS2; tetraamelia syndrome 2 with pulmonary agenesis; tetra-amelia with pulmonary hypoplasia; tetraamelia with pulmonary hypoplasia
Parent terms: is a autosomal recessive disease; is a tetraamelia syndrome; is a Lung Agenesis
